Organism: Homo sapiens
Source: Harmonizome dataset GeneRIF Biological Term Annotations
Set type: biological term
Association: gene-biological term associations from literature-supported statements describing functions of genes
Measurement: association by literature curation

Genes (429):
LRIG1, IGF2, LOXL1, CDX2, CA9, CXCL10, PTAFR, SGK1, STAG1, RPS6KA3, TXNIP, SENP5, TP73, FST, DEFB4A, CHGA, INHA, CTNNB1, SRC, KCNJ2, CCL19, CES1, DPYSL3, ZFX, APP,
FGF2, IFNL3, AMPD1, ABCB1, EGLN3, EGFR, CYP3A5, CEBPA, ANXA2, LAT2, ICAM1, PIAS1, AQP1, POT1, TGFB3, HTR7, XPA, BRCA2, CCR5, BRCA1, KLK2, AGT, RHOC, GRP, GABARAPL1,
NOS1, HTR1B, AIMP1, ACTA1, PSMD2, DUSP6, CXCR4, ENTPD1, PML, LCN2, KCNMA1, CLDN7, DCK, RB1, HCCAT5, TIMP1, ERAP1, FOXN3, MTHFR, CDH1, CD2, KRT18, CYP17A1, RNF213, SLC6A3,
RPL8, WFDC2, PTGS2, IGF2BP3, AKR1B1, SIRT1, KLRK1, G6PC1, PES1, ARMS2, SERPINE1, CTAG2, BIRC5, KRAS, ITLN1, DTNBP1, SERPINB3, AMH, AVP, ZAP70, CER1, STX6, CCND1, CYP26B1, TTF1,
CA1, RUNX1, FASLG, CHRNA1, RELN, TET2, IKZF1, NPY, CTLA4, SOCS3, HGF, SHBG, SLC6A4, MMP1, UGT1A1, F2, PGC, IL6, MSH2, IL12B, IRF4, CRP, PON1, MIRLET7C, SAA1,
PBXIP1, AURKA, GJB2, AFP, ARHGDIB, DGUOK, ADORA1, ELOC, CD40, IGFBP3, RNF7, IGH, BRAF, TNNI3, ENO2, INSR, DSP, TG, CTTN, SERPINI1, THSD1, CAPZA1, PTP4A3, GSTM1, BCL2L1,
MAGEC1, NAT2, HAVCR1, APOE, PPARG, PTEN, RYR1, ATRX, IL18, IGF1, TNFSF4, PEBP1, PRSS56, PCA3, IMP3, MS4A1, PODXL, F5, PLAUR, CASP3, RHO, GRN, IL2, ESR2, LOX,
STAT1, LHX6, MTOR, CDH3, KRT34, FOXA1, HNF4A, ALB, TAOK1, FUT3, ADIPOQ, MKI67, MGAT5, S100A8, XRCC3, PTGR1, TP63, POSTN, PCNA, KIF14, VHL, PIP, HLA-E, PF4, TFF3,
IL17F, PSMD9, RAB25, HAMP, PRKCA, HBA2, TUBB3, POU5F1B, MEFV, FDFT1, ALDOA, CLDN1, COL4A5, SERPINB5, NME1, VDR, CHRNG, SLC22A1, PGR, HBB, CHIT1, MSX2, ERG, PLAU, CIITA,
FHIT, COX20, MIR106A, CETP, TFR2, TNF, TBP, NAMPT, DUT, SAA2, HTR2A, PEA15, NR2F2, MAD2L1, CYP1A1, MT-ND1, CLDN5, ACP5, HNRNPU, IL17A, NT5E, GLI1, MIR99A, SFTPD, POLE,
ACKR3, MUC1, CRBN, OTOG, KIT, FCGR1A, AGTR1, FUT8, EIF4E, MIR143, PGF, APOA1, COL18A1, FAS, FLT3, LCT, TNNT2, PARP1, MIR200B, CD44, TMPRSS3, RAB3A, ESR1, STMN1, FIP1L1,
PRDX4, PPIA, BCAR4, GFER, CD24, PDGFRA, PPARGC1A, CD38, IL7, PTGER1, MGMT, CTSH, CYBB, BSG, CALCA, TLR4, APLN, PROC, COL12A1, TPH1, ATP2B4, SHH, IDH1, PRAME, CLDN4,
IL4, NIBAN1, QDPR, KL, ALK, HSPA9, CDK2, CEACAM5, UTS2R, NCOA3, MMP3, XPC, ENTPD5, GPC3, MMP9, GLYAT, HBA1, TTN, ADAM12, NFKB1, TRPS1, PIK3CA, MPO, PRL, LLGL1,
CDKN2A, TNFSF11, GSTP1, TAOK2, CCN5, BAX, VCAN, KLK12, TNFRSF8, ACE, TP53, UCP2, SLIT2, TJP1, GH1, SDC1, BTG3, FBN1, HLA-G, ERBB2, GATA3, FUT2, KLK3, THY1, MCHR2,
NQO1, SLC12A3, IGSF11, IGF1R, CD46, CD34, COMT, BCL2, GSTT1, HPSE, CXCL1, CALD1, LTA, CHST4, RFK, WT1, S100A9, ALPL, PARP6, RPS4X, OTOGL, GUCY2D, KCNH2, NPPB, HMGB1,
PCLAF, TRIB3, CBS, IDH2, S100B, AR, S100A2, POLG2, GOLM1, SEC14L1, CCN4, AGR3, RBM3, KCNJ11, HSPA5, SLC2A1, DACH1, DKK1, BAALC, GSK3B, VEGFA, TMPRSS2, EPHB1, EGF, MAGEA3,
PDLIM5, SPP1, FOXP3, TRAF6, PLA2G7, RELA, MSX1, REG3G, GNB3, TNFSF13B, SHC1, TLR10, MIR210, FGFR3, REG4, TKTL1, LEP, DRD2, KCNA4, IL15, OPRM1, DCAF4, CST3, CD19, MUC13,
IL2RA, ADRB2, EPCAM, MAPT

Set: good
